positive regulation of glial cell migration
Canis lupus familiaris, Gene Ontology annotations

Any process that activates or increases the frequency, rate or extent of glial cell migration.

Identifier: GO:1903977
Synonyms: positive regulation of glia cell migration; up regulation of glia cell migration; up regulation of glial cell migration; up-regulation of glia cell migration; up-regulation of glial cell migration; upregulation of glia cell migration
Parent terms: is a positive regulation of cell migration; is a regulation of glial cell migration
Regulates: positively regulates glial cell migration
Child terms with annotated genes: positive regulation of microglial cell migration (2); positive regulation of astrocyte chemotaxis (1)
Aspect: biological process
Evidence codes: IEA electronic annotation

Genes annotated directly (1):
- CRKL (CRK like proto-oncogene, adaptor protein): involved in, IEA

Further genes annotated to more specific terms (3):
CSF1 CCR2 TREM2
